Organism: Caenorhabditis elegans
Source: WormEnrichr library GO Biological Process GeneRIF Predicted zscore
Set type: genes predicted for the term from their co-expression with genes already linked to it

Genes (200):
T19E7.6, K10D3.4, F14B8.5, lpr-4, ZC449.2, W05B5.1, rsf-1, hch-1, clc-6, alg-1, tmc-2, hlh-6, prmn-1, cest-17, lntl-1, sec-16A.2, mig-10, pqn-94, dex-1, soc-2, tsp-17, eyg-1, F11D5.1, dlg-1, F35A5.1,
rml-3, bam-2, F13E9.11, nhr-270, sup-37, exc-7, K08B12.1, sma-9, cutl-24, mig-6, W05F2.4, elt-3, svop-1, daf-19, swip-10, C06B8.7, unc-70, fkh-9, C35A5.11, F43B10.1, Y47G6A.32, pry-1, hum-4, C26B9.3, timp-1,
let-4, F33H2.8, Y75B8A.6, hsp-25, ZK813.6, F35H10.10, F14B8.6, clc-8, eps-8, unc-73, egl-44, ceh-22, F49E2.5, efn-2, cutl-28, bus-12, lin-17, F25F8.1, chts-1, unc-115, unc-52, B0198.3, ZK154.4, lam-2, shn-1,
ceh-6, nspg-5, sup-12, C05D9.3, nstp-3, ftt-2, ajm-1, K01C8.2, act-4, unc-83, sgca-1, yap-1, ldb-1, egl-15, F47B10.8, lpr-6, inx-5, unc-44, ptp-1, K02E10.4, fln-2, cdh-3, F28G4.2, toca-1, F32D8.3,
inx-12, R03H10.2, unc-15, dma-1, gei-8, mlk-1, ifa-3, ncam-1, kola-1, hlb-1, crh-1, F17B5.6, sym-1, rab-7, lpr-5, ZC374.2, rig-1, dys-1, agr-1, afd-1, pqn-15, pat-4, let-526, vab-3, inx-13,
pxf-1, gcy-34, dhs-5, lpr-3, math-41, magi-1, dim-1, Y110A2AL.4, ttyh-1, dgn-1, hum-6, cutl-9, clhm-1, tmem-24, F53B3.5, pqn-18, egl-19, pes-4, madd-2, unc-34, lin-1, gly-6, cdh-9, bus-17, twk-18,
D2092.4, plx-2, ddr-2, inx-17, twf-2, wdr-62, nsy-4, tsp-14, B0393.5, trx-1, frm-7, lin-11, C36E6.2, K09F5.6, unc-96, gei-15, F11E6.9, lpr-1, peb-1, egl-13, lgc-27, tns-1, Y43F8B.1, B0353.1, T19B10.5,
nhr-3, apl-1, rga-2, F10G8.8, zig-8, arrd-25, ptp-4A2, subs-4, deb-1, dnbp-1, set-19, unc-82, hhat-1, tnt-3, ttx-1, unc-53, col-76, cor-1, stn-2, nep-16, syg-1, nnt-1, T05A7.11, gid-2, spc-1

Set: regulation of striated muscle contraction (GO:0006942)
